# 6-phosphofructokinase activity

Organism: Xenopus tropicalis
Source: Gene Ontology annotations
Aspect: molecular function
Evidence codes: IBA biological aspect of ancestor; IEA electronic annotation

Catalysis of the reaction: ATP + D-fructose-6-phosphate = ADP + D-fructose 1,6-bisphosphate.

Genes annotated directly (2):
- pfkp (phosphofructokinase, platelet): enables, IEA; IBA
- pfkm (phosphofructokinase, muscle): enables, IEA; IBA

Identifier: GO:0003872
Synonyms: 6-phosphofructokinase reduction
Parent terms: is a phosphofructokinase activity
